Structure: pituitary gland (part 2 of 5)
Species: Mus musculus
Database: Alliance of Genome Resources curated wild-type expression
Identifier: EMAPA:35998
Parent terms: is a endocrine gland; part of diencephalon
Child terms with annotated genes: adenohypophysis (369); neurohypophysis (135)
Aspect: anatomical structure

Genes expressed here, continued:
- Gsx1: (TS28, RT-PCR)
- Rora (RAR-related orphan receptor alpha): (TS28, RT-PCR)
- Hmgcs1: (TS22, RNA in situ) PMID:14681479
- Rasd1: (TS28, knock-in reporter) PMID:24194600
- Rnf4: (TS23, RNA in situ) PMID:20696907
- Atp5mc3: (TS22, RNA in situ) PMID:14681479
- B2m: (TS28, knock-in reporter) PMID:24194600
- Pck2: (TS22, RNA in situ) PMID:14681479
- Pgam1: (TS22, RNA in situ) PMID:14681479; (TS22, RNA in situ) PMID:17626619
- Dcps: (TS28, knock-in reporter) PMID:24194600
- Elf4: (TS22, RNA in situ) PMID:14681479
- Polr2l: (TS22, RNA in situ) PMID:14681479
- Foxm1: (TS22, RNA in situ) PMID:14681479
- Wnt9a: (TS23, RNA in situ) PMID:21267068; (TS22, RNA in situ) PMID:14681479
- Glod5: (TS23, RNA in situ) PMID:21267068
- Tox4: (TS28, knock-in reporter) PMID:24194600
- Grin2a: (TS28, RT-PCR)
- Stx16: (TS28, knock-in reporter) PMID:24194600
- Zbtb43: (TS28, knock-in reporter) PMID:24194600
- Mars1: (TS22, RNA in situ) PMID:14681479
- Pcsk1n: (TS22, RNA in situ) PMID:14681479
- Ube4b: (TS22, RNA in situ) PMID:14681479
- Cbfa2t2: (TS22, RNA in situ) PMID:14681479; (TS23, RNA in situ) PMID:21267068
- Dnajb3: (TS28, knock-in reporter) PMID:24194600
- Tubb2a (tubulin, beta 2A class IIA): (TS28, RT-PCR)
- Dach1: (TS28, knock-in reporter) PMID:24194600
- Msx1: (TS22, RNA in situ) PMID:8934515; (TS28, knock-in reporter) PMID:24194600
- Plcb4: (TS22, RNA in situ) PMID:14681479; (TS28, knock-in reporter) PMID:24194600
- Esco2: (TS22, RNA in situ) PMID:14681479
- Aadac: (TS22, RNA in situ) PMID:14681479
- Ptprs: (TS28, knock-in reporter) PMID:24194600
- Idh3g: (TS22, RNA in situ) PMID:17626619
- Polr3e: (TS22, RNA in situ) PMID:14681479
- Resp18: (TS28, knock-in reporter) PMID:24194600
- Pigs: (TS22, RNA in situ) PMID:14681479
- Ncoa5: (TS28, knock-in reporter) PMID:24194600
- Zmat4: (TS23, RNA in situ) PMID:21267068
- Lepr: (TS28, RT-PCR)
- P3h1: (TS28, knock-in reporter) PMID:24194600
- Ift122: (TS23, RNA in situ) PMID:21267068
- Tlcd5: (TS28, knock-in reporter) PMID:24194600
- Cntn1: (TS23, RNA in situ) PMID:21267068; (TS22, RNA in situ) PMID:14681479
- Utrn: (TS23, RNA in situ) PMID:8589441; (TS28, RT-PCR); 2 more
- Cln3: (TS24, RNA in situ) PMID:27453211
- Peg3: (TS28, knock-in reporter) PMID:10195900; (TS20, RNA in situ) PMID:8563758; 2 more
- Comt: (TS28, knock-in reporter) PMID:24194600
- Irf9: (TS28, RT-PCR)
- Svop: (TS22, RNA in situ) PMID:14681479
- Pold1 (polymerase (DNA directed), delta 1, catalytic subunit): (TS22, RNA in situ) PMID:14681479
- Retnla: (TS28, northern) PMID:11209052
- Reln: (TS22, RNA in situ) PMID:9337136; (TS22, RNA in situ) PMID:14681479
- Ano8: (TS20, RNA in situ) PMID:19059364
- Cct4: (TS28, knock-in reporter) PMID:24194600
- Trim25: (TS22, RNA in situ) PMID:14681479
- Cers5: (TS28, knock-in reporter) PMID:24194600
- Dmd: (TS23, RNA in situ) PMID:8589441; (TS20, RNA in situ) PMID:8589441
- Grik5: (TS28, RT-PCR); (TS28, knock-in reporter)
- Shc3: (TS28, RT-PCR)
- Grik1: (TS28, knock-in reporter) PMID:24194600
- Rdx: (TS28, knock-in reporter) PMID:24194600
- Zwilch: (TS28, knock-in reporter) PMID:24194600
- Nr2f1: (TS28, knock-in reporter) PMID:24194600
- Dlk1 (delta like non-canonical Notch ligand 1): (TS24, RNA in situ) PMID:30888503; (TS28, northern) PMID:10950864; 2 more
- Calb2: (TS28, RT-PCR)
- Spata6: (TS28, knock-in reporter) PMID:24194600
- Asb4 (ankyrin repeat and SOCS box-containing 4): (TS22, RNA in situ) PMID:14681479
- Bacc1 (BPTF associated chromatin complex component 1): (TS28, knock-in reporter) PMID:24194600
- Ctdsp1: (TS28, knock-in reporter) PMID:24194600
- Gimap6: (TS28, knock-in reporter) PMID:24194600
- Casp12: (TS28, RT-PCR)
- 1700025G04Rik: (TS23, RNA in situ) PMID:21267068
- Pnmt: (TS28, knock-in reporter) PMID:24194600
- Prl: (TS28, immunohistochemistry) PMID:20068010; (TS28, immunohistochemistry) PMID:9822156; 10 more
- Trim9: (TS22, RNA in situ) PMID:14681479; (TS22, RNA in situ) PMID:17953485
- Mgp: (TS22, RNA in situ) PMID:14681479
- Supt16 (SPT16, facilitates chromatin remodeling subunit): (TS22, RNA in situ) PMID:14681479
- Hk2: (TS22, RNA in situ) PMID:14681479; (TS22, RNA in situ) PMID:17626619
- Lrfn2: (TS28, knock-in reporter) PMID:24194600
- Rabac1: (TS28, knock-in reporter) PMID:24194600
- Tmem248: (TS28, knock-in reporter) PMID:24194600
- Arhgef25: (TS23, RNA in situ) PMID:21267068
- Srsf10 (serine and arginine-rich splicing factor 10): (TS28, western) PMID:17427975; (TS28, immunohistochemistry) PMID:17427975
- Ehmt2 (euchromatic histone lysine N-methyltransferase 2): (TS22, RNA in situ) PMID:14681479
- Klf7: (TS28, knock-in reporter) PMID:24194600
- Runx1t1: (TS22, RNA in situ) PMID:14681479
- Nmb: (TS28, knock-in reporter) PMID:24194600
- Cth: (TS22, RNA in situ) PMID:14681479
- Nrn1l: (TS28, knock-in reporter) PMID:24194600
- Tatdn2 (TatD DNase domain containing 2): (TS28, knock-in reporter) PMID:24194600
- Plcb1: (TS28, RT-PCR)
- Otud6b: (TS28, knock-in reporter) PMID:24194600
- Sars2: (TS22, RNA in situ) PMID:14681479
- Parp16: (TS28, knock-in reporter) PMID:24194600
- Pskh1: (TS28, knock-in reporter) PMID:24194600
- Txnip: (TS22, RNA in situ) PMID:14681479; (TS28, knock-in reporter) PMID:24194600
- Grk5: (TS28, RT-PCR)
- Syncrip: (TS22, RNA in situ) PMID:14681479
- Cd55 (CD55 molecule, decay accelerating factor for complement): (TS28, RT-PCR)
- Socs1: (TS28, knock-in reporter) PMID:24194600
- Nr2f2: (TS22, RNA in situ) PMID:14681479
- Srms: (TS28, RT-PCR)
- Map3k7: (TS28, knock-in reporter) PMID:24194600
- Pip4k2c (phosphatidylinositol-5-phosphate 4-kinase, type II, gamma): (TS28, knock-in reporter) PMID:24194600
- Bag4: (TS23, RNA in situ) PMID:21267068
- Thra: (TS28, knock-in reporter) PMID:24194600
- Ccrl2: (TS28, RT-PCR)
- Avpr1b: (TS28, RT-PCR)
- Setd6: (TS28, knock-in reporter) PMID:24194600
- Rfx7: (TS22, RNA in situ) PMID:14681479
- Zfp420: (TS28, knock-in reporter) PMID:24194600
- Ccl9 (C-C motif chemokine ligand 9): (TS28, RT-PCR)
- Cd53: (TS28, RT-PCR)
- Ptprt: (TS22, RNA in situ) PMID:14681479; (TS22, RNA in situ) PMID:17953485
- Lrrc49: (TS28, knock-in reporter) PMID:24194600
- Unc45a: (TS28, knock-in reporter) PMID:24194600
- Ghsr: (TS28, knock-in reporter) PMID:24194600
- Fmnl3: (TS28, knock-in reporter) PMID:24194600
- Atp1b1: (TS22, RNA in situ) PMID:14681479; (TS23, RNA in situ) PMID:21267068
- Six3os1: (TS22, RNA in situ) PMID:17084678; (TS23, RNA in situ) PMID:21267068; 1 more
- Traf4: (TS22, RNA in situ) PMID:14681479
- Commd9: (TS28, knock-in reporter) PMID:24194600
- Kdm3a: (TS25, RT-PCR) PMID:17392792
- Csf1r: (TS28, RT-PCR) PMID:20504948
- Dgcr2: (TS28, RT-PCR)
- Nedd8: (TS21, RNA in situ) PMID:15183309
- Sox11 (SRY (sex determining region Y)-box 11): (TS22, RNA in situ) PMID:14681479
- Cdh5: (TS22, RNA in situ) PMID:14681479
- Ctcf: (TS28, RT-PCR)
- Rab36: (TS28, knock-in reporter) PMID:24194600
- Yju2 (YJU2 splicing factor): (TS28, knock-in reporter) PMID:24194600
- Cask: (TS28, RT-PCR) PMID:11161784; (TS22, RNA in situ) PMID:14681479
- Naxe (NAD(P)HX epimerase): (TS28, knock-in reporter) PMID:24194600
- Pcbp3: (TS22, RNA in situ) PMID:14681479
- Thrsp: (TS22, RNA in situ) PMID:14681479
- Itgb1 (integrin beta 1 (fibronectin receptor beta)): (TS28, RT-PCR)
- Gabrb1: (TS22, RNA in situ) PMID:14681479; (TS22, RNA in situ) PMID:17953485; 1 more
- Me1: (TS22, RNA in situ) PMID:14681479
- Dpm1: (TS22, RNA in situ) PMID:14681479
- Meis3 (Meis homeobox 3): (TS28, knock-in reporter) PMID:24194600
- Per2 (period circadian clock 2): (TS22, RNA in situ) PMID:14681479
- Krt18: (TS23, RNA in situ) PMID:21267068
- Gad1: (TS28, RT-PCR)
- Nr2f6 (nuclear receptor subfamily 2, group F, member 6): (TS22, RNA in situ) PMID:14681479
- Pts: (TS28, knock-in reporter) PMID:24194600
- Amph: (TS28, RT-PCR) PMID:11161784
- Cxcr3: (TS28, RT-PCR)
- Tnrc6a: (TS22, RNA in situ) PMID:14681479
- Adcy5: (TS28, RT-PCR); (TS22, RNA in situ) PMID:14681479
- Mrps18c: (TS28, knock-in reporter) PMID:24194600
- Mmgt2: (TS28, knock-in reporter) PMID:24194600
- Galk2: (TS22, RNA in situ) PMID:14681479
- E2f6: (TS22, RNA in situ) PMID:14681479
- Amigo3: (TS28, knock-in reporter) PMID:24194600
- Lmo2: (TS22, RNA in situ) PMID:14681479
- Col6a2: (TS28, knock-in reporter) PMID:24194600
- Mapk8ip2 (mitogen-activated protein kinase 8 interacting protein 2): (TS22, RNA in situ) PMID:14681479
- Itga3: (TS22, RNA in situ) PMID:14681479; (TS28, RT-PCR)
- Psmc3: (TS22, RNA in situ) PMID:14681479
- Ppfia2 (protein tyrosine phosphatase, receptor type, f polypeptide (PTPRF), interacting protein (liprin), alpha 2): (TS28, knock-in reporter) PMID:24194600
- Col6a1: (TS22, RNA in situ) PMID:14681479
- Stk32c: (TS28, knock-in reporter) PMID:24194600
- Mtf1: (TS28, knock-in reporter) PMID:24194600
- Akap8: (TS22, RNA in situ) PMID:14681479
- Spag5 (sperm associated antigen 5): (TS22, RNA in situ) PMID:14681479
- Scnn1b: (TS28, knock-in reporter) PMID:24194600
- Ptpn18: (TS28, RT-PCR)
- Ackr4: (TS28, RT-PCR)
- Timp3: (TS28, knock-in reporter) PMID:24194600
- Hdac10: (TS28, knock-in reporter) PMID:24194600
- Plpp6: (TS28, knock-in reporter) PMID:24194600
- Dctn2: (TS28, knock-in reporter) PMID:24194600
- Tmprss13: (TS28, RT-PCR)
- Tbxa2r: (TS28, RT-PCR)
- Sox6: (TS28, RT-PCR)
- Aldh4a1: (TS22, RNA in situ) PMID:14681479
- Rnf133: (TS28, knock-in reporter) PMID:24194600
- Ogdh: (TS22, RNA in situ) PMID:17626619; (TS22, RNA in situ) PMID:14681479
- Pfkp (phosphofructokinase, platelet): (TS22, RNA in situ) PMID:17626619
- Katnb1: (TS28, knock-in reporter) PMID:24194600
- Dnaja1 (DnaJ heat shock protein family (Hsp40) member A1): (TS28, knock-in reporter) PMID:24194600
- Rhbdf1: (TS28, knock-in reporter) PMID:24194600
- Gba1: (TS20, RNA in situ) PMID:11749048
- Grin2c: (TS28, RT-PCR)
- Ganab: (TS22, RNA in situ) PMID:14681479
- Kifc1: (TS22, RNA in situ) PMID:14681479
- H13: (TS20, RNA in situ) PMID:24063864; (TS23, RNA in situ) PMID:24063864
- St8sia2: (TS27, northern) PMID:9231707
- Frk: (TS28, RT-PCR)
- Mov10 (Mov10 RISC complex RNA helicase): (TS23, RNA in situ) PMID:21267068
- Cbx4 (chromobox 4): (TS25, RNA in situ) PMID:17392792; (TS28, RNA in situ) PMID:17392792
- Set: (TS26, RNA in situ) PMID:10847589
- Cox4i2: (TS22, RNA in situ) PMID:14681479
- Atp5po: (TS28, knock-in reporter) PMID:24194600
- Tomm6: (TS28, knock-in reporter) PMID:24194600
- Enc1: (TS22, RNA in situ) PMID:14681479
- Zfpl1: (TS28, knock-in reporter) PMID:24194600
- Pax6: (TS22, RNA in situ) PMID:17953485; (TS22, RNA in situ) PMID:14681479; 2 more
- Mcm7: (TS22, RNA in situ) PMID:14681479; (TS28, RT-PCR)
- Cpt1c: (TS22, RNA in situ) PMID:14681479; (TS28, knock-in reporter) PMID:24194600
- Acap1: (TS28, knock-in reporter) PMID:24194600
- Hagh: (TS22, RNA in situ) PMID:14681479
- Pccb (propionyl Coenzyme A carboxylase, beta polypeptide): (TS28, knock-in reporter) PMID:24194600
- Ccr5: (TS28, RT-PCR)
- Paics (phosphoribosylaminoimidazole carboxylase, phosphoribosylaminoribosylaminoimidazole, succinocarboxamide synthetase): (TS22, RNA in situ) PMID:14681479
- Nudt5: (TS22, RNA in situ) PMID:14681479; (TS28, knock-in reporter) PMID:24194600
- Ube2h (ubiquitin-conjugating enzyme E2H): (TS28, RT-PCR)
- Grm7: (TS28, RT-PCR)
- Pou3f4: (TS23, RNA in situ) PMID:8934515; (TS20, immunohistochemistry) PMID:8934515; 4 more
- Ogn: (TS28, knock-in reporter) PMID:24194600
- B3gat2: (TS22, RNA in situ) PMID:14681479
- Art1: (TS22, RNA in situ) PMID:14681479; (TS28, RT-PCR)
- Suv39h2: (TS22, RNA in situ) PMID:14681479
- Dlx5: (TS22, RNA in situ) PMID:14681479
- Ntaq1: (TS28, knock-in reporter) PMID:24194600
- Cyld: (TS23, RNA in situ) PMID:21267068
- Ovol1: (TS28, knock-in reporter) PMID:24194600
- Cep164: (TS28, knock-in reporter) PMID:24194600
- Bcat2: (TS22, RNA in situ) PMID:14681479
- Vopp1: (TS28, knock-in reporter) PMID:24194600
- Gcat: (TS22, RNA in situ) PMID:14681479
- Crocc2: (TS23, RNA in situ) PMID:21267068
- Synrg: (TS28, knock-in reporter) PMID:24194600
- Sart1: (TS28, knock-in reporter) PMID:24194600
- Ypel3: (TS28, knock-in reporter) PMID:24194600
- Btbd3: (TS28, knock-in reporter) PMID:24194600
- Rps6kl1: (TS28, knock-in reporter) PMID:24194600
- Chuk: (TS28, RT-PCR)
- Tle1: (TS20, RNA in situ) PMID:11731482; (TS23, RNA in situ) PMID:21267068; 2 more
- Dzank1: (TS28, knock-in reporter) PMID:24194600
- Cadm1: (TS23, RNA in situ) PMID:21267068
- Sox10 (SRY (sex determining region Y)-box 10): (TS26, RNA in situ) PMID:23674600
- Creld2: (TS28, knock-in reporter) PMID:24194600
- Gata2: (TS22, RNA in situ) PMID:14681479; (TS22, RNA in situ) PMID:16384867; 2 more
- Sfn: (TS22, RNA in situ) PMID:14681479
- Cbx1: (TS22, RNA in situ) PMID:14681479; (TS23, RNA in situ) PMID:21267068
- Zfp36: (TS28, RT-PCR)
- Itpr1: (TS20, RNA in situ) PMID:9986730; (TS22, RNA in situ) PMID:9986730; 1 more
- Adrb1: (TS28, RT-PCR)
- Jtb: (TS28, knock-in reporter) PMID:24194600
- Tmem161b: (TS28, knock-in reporter) PMID:24194600
- Tbr1: (TS22, RNA in situ) PMID:14681479
- Zic2: (TS28, RT-PCR)
- Rorb: (TS22, RNA in situ) PMID:14681479; (TS22, RNA in situ) PMID:17953485
- Cldn8: (TS22, RNA in situ) PMID:14681479
- Fbxo11: (TS28, knock-in reporter) PMID:24194600
- Rnase1 (ribonuclease, RNase A family, 1 (pancreatic)): (TS28, RT-PCR)
- Cacnb3: (TS28, RT-PCR)
- Mcts2: (TS20, RNA in situ) PMID:24063864; (TS23, RNA in situ) PMID:24063864
- Xpo1: (TS22, RNA in situ) PMID:14681479
- Cnbp: (TS28, knock-in reporter) PMID:24194600; (TS28, RT-PCR)
- Vps39: (TS28, knock-in reporter) PMID:24194600
- Mc1r: (TS21, RNA in situ) PMID:29316344
- Erap1: (TS28, RT-PCR)
- Tcf7: (TS22, RNA in situ) PMID:14681479; (TS23, RNA in situ) PMID:21267068
- Wnt1: (TS28, RT-PCR)
- Bspry: (TS23, RNA in situ) PMID:21267068
- Ppp1r35: (TS28, knock-in reporter) PMID:24194600
- Hspa1l: (TS28, RT-PCR)
- Hmga2: (TS25, RNA in situ) PMID:9824208; (TS22, immunohistochemistry) PMID:30654938; 3 more
- Suclg2: (TS23, RNA in situ) PMID:21267068; (TS22, RNA in situ) PMID:17626619; 1 more
- Wnt2b: (TS22, RT-PCR) PMID:18351662
- Idh3a (isocitrate dehydrogenase 3 (NAD+) alpha): (TS22, RNA in situ) PMID:17626619; (TS22, RNA in situ) PMID:14681479
- Cep152: (TS23, RNA in situ) PMID:21267068
- Clspn: (TS28, knock-in reporter) PMID:24194600
- Mab21l1: (TS23, RNA in situ) PMID:21267068
- Map4k2: (TS28, RT-PCR)
- Lyn: (TS28, RT-PCR)
- Aurka: (TS28, knock-in reporter) PMID:24194600
- Hspb7: (TS22, RNA in situ) PMID:14681479
- Krt8: (TS23, RNA in situ) PMID:21267068
- Pms1: (TS28, knock-in reporter) PMID:24194600
- Rspo1: (TS23, RNA in situ) PMID:21267068
- Plpp3: (TS28, knock-in reporter) PMID:24194600
- Cdkl2: (TS28, knock-in reporter) PMID:24194600
- 1700088E04Rik: (TS28, knock-in reporter) PMID:24194600
- Cbfb (core binding factor beta): (TS22, RNA in situ) PMID:14681479
- Ppp3ca: (TS23, RNA in situ) PMID:21267068
- Vti1a: (TS28, knock-in reporter) PMID:24194600
- Ubxn2a: (TS28, knock-in reporter) PMID:24194600
- Rtn2: (TS22, RNA in situ) PMID:14681479
- Fgf13: (TS22, RNA in situ) PMID:14681479
- Tab2: (TS22, RNA in situ) PMID:14681479
- Pafah1b1: (TS22, RNA in situ) PMID:14681479
- Mast3: (TS28, knock-in reporter) PMID:24194600
- Atrn: (TS28, knock-in reporter) PMID:24194600
- Prc1: (TS22, RNA in situ) PMID:14681479
- Bnip3l: (TS22, RNA in situ) PMID:14681479
- Ivns1abp: (TS23, RNA in situ) PMID:21267068
- Nagk: (TS28, knock-in reporter) PMID:24194600
- Nub1: (TS28, knock-in reporter) PMID:24194600
- Otud4 (OTU domain containing 4): (TS28, knock-in reporter) PMID:24194600
- Sv2a: (TS22, RNA in situ) PMID:14681479
- Mcrs1: (TS28, knock-in reporter) PMID:24194600
- Trac: (TS28, RT-PCR)
- Btg3: (TS22, RNA in situ) PMID:14681479
- Bex4: (TS28, knock-in reporter) PMID:24194600
- Flot2: (TS28, RT-PCR)
- Diaph3 (diaphanous related formin 3): (TS23, RNA in situ) PMID:21267068
- Lamc1: (TS22, RNA in situ) PMID:14681479
- Fas: (TS28, RT-PCR)
- Kcnj10: (TS28, knock-in reporter) PMID:24194600
- Prcc: (TS28, northern) PMID:11435707
- Dennd2d: (TS28, knock-in reporter) PMID:24194600
- Cga: (TS22, RNA in situ) PMID:8027530; (TS28, RT-PCR) PMID:25915183; 21 more
- Ache (acetylcholinesterase): (TS28, RT-PCR)
- Naip1: (TS28, RT-PCR)
- Clock: (TS22, RNA in situ) PMID:14681479
- Mlh1: (TS28, knock-in reporter) PMID:24194600
- Dctd: (TS22, RNA in situ) PMID:14681479
- Ankib1: (TS28, knock-in reporter) PMID:24194600
- Ncoa7: (TS28, knock-in reporter) PMID:24194600
- Papola: (TS22, RNA in situ) PMID:14681479
- Mir27b: (TS22, RT-PCR) PMID:22844247; (TS20, RT-PCR) PMID:22844247; 4 more
- Plxnb1: (TS22, RNA in situ) PMID:14681479
- Ptch2: (TS28, knock-in reporter) PMID:24194600; (TS28, RT-PCR)
- Slc23a3: (TS28, RT-PCR)
- Dnajb12: (TS28, knock-in reporter) PMID:24194600
- Plcb3: (TS22, RNA in situ) PMID:14681479
- Acad8: (TS22, RNA in situ) PMID:14681479
- Plxnc1: (TS22, RNA in situ) PMID:17953485; (TS22, RNA in situ) PMID:14681479
- Gart: (TS22, RNA in situ) PMID:14681479
- Nup37: (TS28, knock-in reporter) PMID:24194600
- Cacna2d3: (TS28, RT-PCR)
- Ddit3: (TS28, knock-in reporter) PMID:24194600
- Vim: (TS22, RNA in situ) PMID:14681479
- Tspan18: (TS28, knock-in reporter) PMID:24194600
- Cyb5r3: (TS28, knock-in reporter) PMID:24194600
- Scg3: (TS28, RT-PCR)
- Adipor2: (TS28, knock-in reporter) PMID:24194600; (TS28, RT-PCR)
- Rars1: (TS22, RNA in situ) PMID:14681479
- Gstm2 (glutathione S-transferase, mu 2): (TS22, RNA in situ) PMID:14681479
- Gpr22: (TS28, knock-in reporter) PMID:24194600
- Prkcg: (TS28, RT-PCR)
- Dag1: (TS20, RNA in situ) PMID:8589441; (TS28, RT-PCR); 1 more
- Prkcz: (TS22, RNA in situ) PMID:14681479; (TS28, RT-PCR)
- Crls1: (TS22, RNA in situ) PMID:14681479
- Hapln1: (TS28, knock-in reporter) PMID:24194600
- Tmod2: (TS28, knock-in reporter) PMID:24194600
- Aspa: (TS22, RNA in situ) PMID:14681479
- Grb2: (TS28, RT-PCR)
- Itga4: (TS28, RT-PCR); (TS22, RNA in situ) PMID:14681479
- Mapk1 (mitogen-activated protein kinase 1): (TS22, RNA in situ) PMID:14681479; (TS28, RT-PCR)
- Ptcd3 (pentatricopeptide repeat domain 3): (TS28, knock-in reporter) PMID:24194600
- Galnt18 (polypeptide N-acetylgalactosaminyltransferase 18): (TS22, RNA in situ) PMID:14681479
- Kcnj9: (TS28, RT-PCR)
- Adarb2: (TS22, RNA in situ) PMID:14681479
- Coq8b: (TS28, knock-in reporter) PMID:24194600
- Hbp1: (TS23, RNA in situ) PMID:21267068
- Shh: (TS22, RNA in situ) PMID:14681479
- Usp10: (TS28, RT-PCR)
- Sgk3: (TS22, RNA in situ) PMID:14681479
- Lrp1: (TS28, knock-in reporter) PMID:24194600
- Ephb4: (TS28, RT-PCR)
- Pex14: (TS22, RNA in situ) PMID:14681479
- Ube2j1: (TS28, knock-in reporter) PMID:24194600
- Wnt16: (TS20, RT-PCR) PMID:18351662; (TS28, RT-PCR) PMID:18351662; 1 more
- Pklr: (TS22, RNA in situ) PMID:17626619; (TS22, RNA in situ) PMID:14681479
- Sirt3: (TS28, knock-in reporter) PMID:24194600
- Lgr5 (leucine rich repeat containing G protein coupled receptor 5): (TS21, RNA in situ) PMID:9920770
- Ccl7: (TS23, RNA in situ) PMID:21267068
- Mfsd11: (TS28, RT-PCR) PMID:27272503
- Ipp: (TS28, knock-in reporter) PMID:24194600
- Gars1: (TS22, RNA in situ) PMID:14681479
- Cd44: (TS28, RT-PCR)
- Slc2a4: (TS28, RT-PCR)
- Zrsr2: (TS28, RT-PCR)
- Qars1 (glutaminyl-tRNA synthetase 1): (TS22, RNA in situ) PMID:14681479
- Acbd3: (TS28, knock-in reporter) PMID:24194600
- Trib2: (TS22, knock-in reporter) PMID:18593568; (TS22, RNA in situ) PMID:14681479
- Ip6k2: (TS22, RNA in situ) PMID:14681479
- Arhgef12: (TS28, knock-in reporter) PMID:24194600
- 9130401M01Rik: (TS28, RT-PCR) PMID:11161784
- Gabbr1: (TS28, RT-PCR); (TS28, knock-in reporter)
- Rtraf: (TS28, knock-in reporter) PMID:24194600
- E2f4 (E2F transcription factor 4): (TS22, RNA in situ) PMID:14681479
- Txndc5: (TS28, knock-in reporter) PMID:24194600
- Cryzl1: (TS22, RNA in situ) PMID:14681479
- Dnaja4: (TS28, knock-in reporter) PMID:24194600
- Tbx19: (TS27, immunohistochemistry) PMID:21828248; (TS23, RNA in situ) PMID:21267068; 2 more
- Mirlet7c-2: (TS21, RT-PCR) PMID:22844247; (TS23, RT-PCR) PMID:22844247; 4 more
- Dusp1: (TS22, RNA in situ) PMID:14681479
- Aldh7a1: (TS22, RNA in situ) PMID:14681479
- Cacng4: (TS28, RT-PCR)
- Nf2: (TS22, RNA in situ) PMID:14681479
- Galnt1: (TS22, RNA in situ) PMID:14681479
- Cpxm1: (TS22, RNA in situ) PMID:14681479
- Dnajc14: (TS28, knock-in reporter) PMID:24194600
- Gabra3: (TS28, RT-PCR)
- Dhx16: (TS28, knock-in reporter) PMID:24194600
- Rab3c: (TS28, knock-in reporter) PMID:24194600
- mt-Nd3: (TS28, RT-PCR)
- Nkx2-1: (TS22, RNA in situ) PMID:14681479
- Tpi1 (triosephosphate isomerase 1): (TS22, RNA in situ) PMID:14681479; (TS22, RNA in situ) PMID:17626619
- Mir200b: (TS23, RNA in situ) PMID:21267068
- Hk3: (TS22, RNA in situ) PMID:17626619
- Glrp1: (TS28, RT-PCR)
- Gnao1: (TS23, RNA in situ) PMID:21267068; (TS22, RNA in situ) PMID:14681479; 1 more
- Lig1: (TS22, RNA in situ) PMID:14681479
- Casp2: (TS28, RT-PCR)
- Mdh2: (TS22, RNA in situ) PMID:17626619; (TS22, RNA in situ) PMID:14681479
- Tmprss11a: (TS28, RT-PCR)
- Rab34: (TS28, knock-in reporter) PMID:24194600
- Cab39l: (TS28, knock-in reporter) PMID:24194600
- Spcs1: (TS22, RNA in situ) PMID:14681479
- Lef1: (TS23, RNA in situ) PMID:21267068; (TS28, knock-in reporter) PMID:24194600; 3 more
- Samd9l (sterile alpha motif domain containing 9-like): (TS28, knock-in reporter) PMID:24194600
- Adissp: (TS28, knock-in reporter) PMID:24194600
- Tle5: (TS22, RNA in situ) PMID:14681479; (TS23, RNA in situ) PMID:21267068
- Stx18: (TS28, knock-in reporter) PMID:24194600
- Antkmt (adenine nucleotide translocase lysine methyltransferase): (TS28, knock-in reporter) PMID:24194600
- Dnajc18: (TS28, knock-in reporter) PMID:24194600
- C9orf72: (TS28, knock-in reporter) PMID:24194600
- Ca8 (carbonic anhydrase 8): (TS22, RNA in situ) PMID:14681479
- Snx3: (TS28, knock-in reporter) PMID:24194600
- Parg: (TS28, knock-in reporter) PMID:24194600
- Micos13: (TS28, knock-in reporter) PMID:24194600
- Nek7: (TS22, RNA in situ) PMID:14681479; (TS28, knock-in reporter) PMID:24194600
- Gpr139: (TS28, knock-in reporter) PMID:24194600
- Ahi1: (TS28, western) PMID:18785627
- Ube3b: (TS22, RNA in situ) PMID:14681479
- Cnppd1: (TS28, knock-in reporter) PMID:24194600
- Dcaf10 (DDB1 and CUL4 associated factor 10): (TS28, knock-in reporter) PMID:24194600
- Ptprm: (TS22, RNA in situ) PMID:14681479
- Igsf11: (TS28, knock-in reporter) PMID:24194600
- Dlx2: (TS22, RNA in situ) PMID:14681479
- Palb2: (TS28, knock-in reporter) PMID:24194600
- Adk: (TS28, RT-PCR)
- Smarcd2: (TS28, knock-in reporter) PMID:24194600
- Galm: (TS22, RNA in situ) PMID:14681479
- Sorl1: (TS28, knock-in reporter) PMID:24194600; (TS27, RNA in situ) PMID:9510025; 2 more
- Hspa4l: (TS28, RT-PCR); (TS23, RNA in situ) PMID:21267068
- Cs: (TS22, RNA in situ) PMID:17626619; (TS22, RNA in situ) PMID:14681479
- B830012L14Rik: (TS21, RNA in situ) PMID:21706278; (TS23, RNA in situ) PMID:21706278
- Paqr7 (progestin and adipoQ receptor family member VII): (TS28, knock-in reporter) PMID:24194600
- Rec8: (TS28, knock-in reporter) PMID:24194600; (TS23, RNA in situ) PMID:21267068; 1 more
- Golga3: (TS28, knock-in reporter) PMID:24194600
- Ddit4l: (TS23, RNA in situ) PMID:21267068
- Map3k1: (TS28, RT-PCR)
- Ypel1: (TS28, knock-in reporter) PMID:24194600
- Gpam: (TS22, RNA in situ) PMID:14681479
- Slc22a6: (TS28, RT-PCR)
- Trav7d-6: (TS23, RNA in situ) PMID:21267068
- Dvl3: (TS28, RT-PCR)
- Cript (cysteine-rich PDZ-binding protein): (TS28, knock-in reporter) PMID:24194600
- Crispld2: (TS28, knock-in reporter) PMID:24194600
- Efna5: (TS27, RNA in situ) PMID:10781950; (TS22, RNA in situ) PMID:14681479
- Il10rb: (TS22, RNA in situ) PMID:14681479
- Sqstm1: (TS28, RT-PCR)
- P2rx4 (purinergic receptor P2X, ligand-gated ion channel 4): (TS28, knock-in reporter) PMID:24194600
- Prkab1: (TS28, knock-in reporter) PMID:24194600
- Mageh1: (TS22, RNA in situ) PMID:14681479
- Tmem222 (transmembrane protein 222): (TS28, knock-in reporter) PMID:24194600
- Arg1: (TS28, RT-PCR)
- Pbk: (TS22, RNA in situ) PMID:14681479
- Mmab: (TS20, RNA in situ) PMID:23022071
- Stat5a: (TS28, RT-PCR)
- Prkd2: (TS22, RNA in situ) PMID:16377259
- Tfb2m: (TS28, RT-PCR)
- Parp9: (TS22, RNA in situ) PMID:18069692
- Eaf1: (TS28, knock-in reporter) PMID:24194600
- Mef2c: (TS22, RNA in situ) PMID:14681479
- Cygb: (TS21, RNA in situ) PMID:16899760; (TS23, RNA in situ) PMID:21267068
- Map2k2 (mitogen-activated protein kinase kinase 2): (TS22, RNA in situ) PMID:14681479
- Trim3: (TS28, knock-in reporter) PMID:24194600
- Snapc1: (TS28, knock-in reporter) PMID:24194600
- Kcna5 (potassium voltage-gated channel, shaker-related subfamily, member 5): (TS23, RNA in situ) PMID:21267068
- Fam20a: (TS28, knock-in reporter) PMID:24194600
- Stk38: (TS28, knock-in reporter) PMID:24194600
- Atp12a: (TS28, knock-in reporter) PMID:24194600
- Chtf18: (TS28, knock-in reporter) PMID:24194600
- Ezh2: (TS28, RT-PCR)
- Rarg: (TS28, RT-PCR)
- Gria1: (TS28, RT-PCR)
- Chst8: (TS28, knock-in reporter) PMID:24194600
- Rrm2b (ribonucleotide reductase M2 B (TP53 inducible)): (TS22, RNA in situ) PMID:14681479
- Myo15a: (TS28, northern) PMID:10552926
- Mrpl58: (TS28, knock-in reporter) PMID:24194600
- Sox2 (SRY (sex determining region Y)-box 2): (TS23, RNA in situ) PMID:21267068; (TS25, immunohistochemistry) PMID:24227653; 3 more
- Borcs6: (TS28, knock-in reporter) PMID:24194600
- Clpx: (TS28, knock-in reporter) PMID:24194600
- Son: (TS22, RNA in situ) PMID:14681479
- Zfp36l1 (zinc finger protein 36, C3H type-like 1): (TS28, RT-PCR)
- Ak4: (TS22, RNA in situ) PMID:14681479
- Slfn1: (TS28, knock-in reporter) PMID:24194600
- Tgfb1: (TS22, immunohistochemistry) PMID:9724050; (TS21, immunohistochemistry) PMID:9724050; 2 more
